Relations of Homo sapiens TNFRSF10C in curated interaction databases, through Pathway Commons

TNFRSF10C interacts with AGTRAP (BioGRID) [PMID 33961781]; ALG14 (BioGRID) [PMID 33961781]; ANO6 (BioGRID) [PMID 33961781]; APOA1 (IntAct/BioGRID/HPRD) [PMID 16169070]; AQP6 (IntAct/BioGRID) [PMID 32296183]; ARL13B (IntAct/BioGRID) [PMID 32296183]; ASZ1 (IntAct/BioGRID) [PMID 32296183]; ATP11C (BioGRID) [PMID 33961781]; ATP12A (BioGRID) [PMID 33961781]; ATP1A3 (BioGRID) [PMID 33961781]; CANT1 (BioGRID) [PMID 33961781]; CD79A (IntAct/BioGRID) [PMID 32296183]; CD81 (BioGRID) [PMID 33961781]; COQ9 (IntAct/BioGRID) [PMID 32296183]; CREB3L1 (IntAct/BioGRID) [PMID 32296183]; CXCL14 (BioGRID) [PMID 30204129]; CYB5R3 (IntAct/BioGRID) [PMID 32296183]; DNAJC1 (IntAct/BioGRID) [PMID 32296183]; ENDOD1 (BioGRID) [PMID 33961781]; ERGIC3 (IntAct/BioGRID) [PMID 32296183]; FAM209A (IntAct/BioGRID) [PMID 32296183]; FAS (BioGRID) [PMID 33961781]; FASTKD2 (BioGRID) [PMID 33961781]; FLVCR1 (BioGRID) [PMID 33961781]; GPR152 (IntAct/BioGRID) [PMID 32296183].
TNFRSF10C interacts with GPR37L1 (IntAct/BioGRID) [PMID 32296183]; IRF9 (HPRD) [PMID 16169070]; KCNJ6 (IntAct/BioGRID) [PMID 32296183]; KCNK5 (IntAct/BioGRID) [PMID 32296183]; LAPTM4B (BioGRID) [PMID 33961781]; LGALS1 (BioGRID) [PMID 33961781]; LHFPL6 (BioGRID) [PMID 33961781]; LMNA (BioGRID) [PMID 24623722]; LPAR1 (BioGRID) [PMID 33961781]; LPAR2 (BioGRID) [PMID 33961781]; LRRC4B (BioGRID) [PMID 33961781]; LRSAM1 (IntAct/HPRD) [PMID 16169070]; MGST1 (IntAct/BioGRID) [PMID 32296183]; MRPS18B (IntAct/BioGRID) [PMID 32296183]; MTCH2 (BioGRID) [PMID 33961781]; MYORG (BioGRID) [PMID 33961781]; NCEH1 (BioGRID) [PMID 33961781]; NR2F2 (BioGRID) [PMID 33961781]; NR2F6 (BioGRID) [PMID 33961781]; ORC5 (BioGRID) [PMID 33961781]; PDZK1IP1 (IntAct/BioGRID) [PMID 32296183]; PLPP3 (BioGRID) [PMID 33961781]; PRAF2 (BioGRID) [PMID 33961781]; PTGFRN (BioGRID) [PMID 33961781]; PTPRJ (BioGRID) [PMID 33961781].
TNFRSF10C interacts with RAP1A (BioGRID/HPRD) [PMID 15207703]; RFLNB (IntAct/BioGRID/HPRD) [PMID 16169070]; SCAMP1 (BioGRID) [PMID 33961781]; SCAMP3 (BioGRID) [PMID 33961781]; SGPL1 (BioGRID) [PMID 33961781]; SGTA (IntAct/BioGRID) [PMID 32296183]; SLC15A4 (BioGRID) [PMID 33961781]; SLC19A1 (BioGRID) [PMID 33961781]; SLC20A1 (BioGRID) [PMID 33961781]; SLC22A23 (BioGRID) [PMID 33961781]; SLC25A6 (IntAct) [PMID 16169070]; SLC26A2 (BioGRID) [PMID 33961781]; SLC26A6 (BioGRID) [PMID 33961781]; SLC27A6 (BioGRID/HPRD) [PMID 16169070]; SLC29A1 (BioGRID) [PMID 33961781]; SLC29A2 (BioGRID) [PMID 33961781]; SLC29A4 (BioGRID) [PMID 33961781]; SLC30A4 (IntAct/BioGRID) [PMID 32296183]; SLC35F2 (BioGRID) [PMID 33961781]; SLC38A2 (BioGRID) [PMID 33961781]; SLC38A5 (BioGRID) [PMID 33961781]; SLC41A1 (BioGRID) [PMID 33961781]; SLC44A1 (BioGRID) [PMID 33961781]; SLC44A5 (BioGRID) [PMID 33961781]; SLC47A1 (BioGRID) [PMID 33961781].
TNFRSF10C interacts with SLC6A6 (BioGRID) [PMID 33961781]; SLC6A8 (BioGRID) [PMID 33961781]; SLX9 (BioGRID) [PMID 33961781]; SRPK1 (IntAct/BioGRID) [PMID 23602568]; SRPK2 (IntAct/BioGRID) [PMID 23602568]; STEAP3 (BioGRID) [PMID 33961781]; STOM (IntAct/BioGRID) [PMID 32296183]; STX12 (BioGRID) [PMID 33961781]; SYAP1 (IntAct/BioGRID) [PMID 32296183]; SYT1 (BioGRID) [PMID 33961781]; TCAF2 (BioGRID) [PMID 33961781]; TMEM175 (BioGRID) [PMID 33961781]; TMEM184C (BioGRID) [PMID 33961781]; TMEM186 (BioGRID) [PMID 33961781]; TMEM192 (BioGRID) [PMID 33961781]; TMEM214 (BioGRID) [PMID 33961781]; TMEM245 (BioGRID) [PMID 33961781]; TMEM45B (IntAct/BioGRID) [PMID 32296183]; TMEM80 (IntAct/BioGRID) [PMID 32296183]; TMEM94 (BioGRID) [PMID 33961781]; TNFRSF10B (BioGRID) [PMID 33961781]; TNFSF10 (IntAct/DIP/HPRD) [PMID 9325248, 9613612, 20103630]; TNFSF9 (BioGRID) [PMID 33961781]; TTI2 (BioGRID) [PMID 33961781]; VAMP3 (BioGRID) [PMID 33961781].
TNFRSF10C interacts with VAMP4 (BioGRID) [PMID 33961781]; ZDHHC18 (BioGRID) [PMID 33961781]; ZHX1 (IntAct/BioGRID) [PMID 16169070].